Factor: Taf2 (TATA-box binding protein associated factor 2)
Organism: Mus musculus
Source: ChIP-Atlas target genes
Method: ChIP-seq peaks within 1 kb of the transcription start site, averaged over public experiments; at most 1,000 genes are listed

Genes ranked by mean peak score (1000):
Lrp6, Rpl26, Mcu, Snrpb, Raly, Rps7, Dcaf15, Rpl31, Slc9a1, Rpl5, Usp21, Med1, Rps3, Prrc2a, Rps14, Rpl17, Rpl32, Rps6, Eef2, Taf5, Rps3a1, Rpl18a, Rpl11, Zfp512, Rps21,
Hemk2, Taf1d, Bkgd, Yeats4, Rpl27, Rps17, Sin3b, Rps10, Ube3b, Kctd10, Rpl13, Gadd45gip1, Rps15, Gtf3c5, Zswim6, Fus, Paip2b, Srfbp1, Pole4, Sf3b3, Cog4, Depdc7, Kat8, Fam53c, Zfp866,
Rps8, Armc5, Zfp696, Ddx59, Sphk2, Rpl18, Dnaja3, Rpl38, Puf60, Rps20, Cct4, Mrps7, Gga3, Ddx39b, Aars2, Rnf220, Nabp1, Uhmk1, Dot1l, Rpsa, Pccb, Ctnnb1, Dhx9, Eif3d, Pcif1,
Tango6, Atxn7l2, Rnps1, Anp32e, Rnf26, Sart1, Tmed9, Snrnp70, Rpl29, Rpl10a, Tsnaxip1, Ranbp10, Tcte3, Dynlt2a2, Ermardl1, Dynlt2a3, Ckap2, Nus1, Sumf1, Taf3, Pbld2, Hnrnph3, Rpl8, Necap1, Aplp2,
Csgalnact2, Rps19, Micu2, Topors, Tzmp1, Rps24, Mysm1, Timeless, Rpl23, Cdc5l, Por, Rbx1, Ndufa6, Cse1l, Spg11, Nsfl1c, Mtg1, Mrps18a, Spg7, Ndufb1, Cpsf2, Ndufc1, Gtf2b, Peli1, Eef1g,
Supt5, Rpl35a, Iqcg, Smg5, Rabep1, Rpl22, Raver1, Prpsap2, Nubp1, Haus1, Atp5f1a, Epc1, Auh, Oaz1, Rmp64, Isca1, Chn1, Atp5f1b, Tank, Slc18a1, Atp6v1b2, Mrps35, Zfp119a, Ermardl2, Mrps11,
Mrpl46, Gm33989, Rpf1, Bcl2l13, Cep72, Mtf2, Rack1, Polr2a, Pias4, Utp14b, Acsl3, Hexim2, Nploc4, Exosc10, Eci1, Erdr1x, Zfp119b, Tob1, Ptpa, Crat, Cyhr1, Hnrnpm, Rpl7a, Med22, Rplp2,
Rbm12, Cpne1, Ulk1, Btbd2, Fmc1, Rps13, Pum1, Rbm19, Smdt1, Tpst1, Dzip3, Cip2a, Trir, Denr, Nol7, Zfp959, Taf15, Abhd10, Wdr48, Rpl36, Pfdn4, Oga, Cyth2, Fam133b, Mbtps1,
Dynll1, Smc3, Uba6, Naa25, Naca, Psmb7, Ddx39a, Arl15, Samm50, Pelp1, Sugp1, Mau2, Taf2, Prkar1b, Dnaaf5, Tab1, Glce, Srsf5, Timm50, Nfu1, Rcc1l, Rpl21, G3bp1, Nanp, Csrnp2,
Ubr5, Meaf6, Rps15a, C1qbp, Hic2, Fam91a1, Nptn, Ermard, Usp37, Cnot9, Top3b, Taf4, Rpl9, Rce1, Lias, Tmem42, Sdha, Ccdc127, Tmem87b, Clptm1, Fam204a, Zfp784, Sub1, Mrfap1, Cep43,
Ywhae, Prdx1, Psip1, Cirbp, Tdp2, Acot13, Rpn1, Gls, Agk, Otub1, Map1lc3b, Pprc1, Calm1, Srsf6, Taf8, Mylip, Tmem11, Rsrc2, Kntc1, Nmd3, Rpl14, Exosc8, Commd10, Alg5, Vac14,
Cmas, Ankrd13c, Rpl19, Eif2b5, Ranbp3, Fermt2, Slc61a1, Canx, Caprin2, Gtf2a2, Rab22a, Zfp868, Atp13a1, Zcchc3, Rpl35, 6820408C15Rik, Myl12a, Lin54, Poldip3, Heatr6, Psmb2, Pcbp2, Pak4, Lonp1, Dnajc11,
Catsperd, Iba57, Trap1, Iws1, Abl2, Atp5mc2, Nelfb, 9530068E07Rik, Marcksl1, Btf3l4, Map2k2, Ppp2r2a, Mob1a, Hbs1l, Arl8b, Vps33a, Tbc1d14, Stag3, Gpc2, Ski, Ptpn2, Dtwd2, Zcchc4, Rexo1, Lrch3,
Apc, Zfp335, Atp5po, Ube2l3, Rrn3, Pradc1, Cct7, Kat6a, Aen, Wdr4, Smarcd1, Sbno2, Pip4p1, Rps23, Kctd2, Atp5pd, Urgcp, Ing5, Wdr70, Ttc17, Gbe1, Snx5, Mgme1, Dgcr8, Smyd5,
Olfm1, Wdr82, Nufip1, Gpalpp1, Sec62, Lrrc47, Snu13, B230219D22Rik, Ndufa2, Ik, Ier5l, Eed, Cops6, Tbc1d15, Gpr155, Ube2a, Thumpd2, Slc7a5, Rpl15, Nkiras1, Ncoa5, Srebf2, Kctd3, Psmd8, Rad23a,
Ercc6l2, Nup188, Dolk, Banp, Wdr41, Sgf29, Rcc1, Rpain, Slbp, Dgkd, Zdhhc13, Phf20, Ergic2, Crk, Uqcrc1, Faf2, Bltp3b, Prmt2ip, Cisd2, Adpgk, AU041133, Srd5a1, Nsun2, Uqcc2, Txndc15,
Tpgs2, Tmco1, AW554918, Tpgs1, Rraga, Mrpl3, Ndufa10, Kat5, Zkscan8, Ndufs3, Kbtbd4, Trmt11, Nptx2, Rita1, Mrpl9, Ddx54, Vcl, Uqcrh, Lrrc41, Rpl6, Aspscr1, Anapc1, Taf6, Shf, Hlcs,
Cnpy4, Nup205, Snapin, Rpl12, Lrsam1, Ubiad1, Hells, Chrac1, Rlf, Tstd2, Ncbp1, Wdr5, Eef1akmt2, Brca2, Styxl1, Mdh2, Ddrgk1, Rbm25, Psmd3, Morc3, Unk, Psmb5, Stk11, Get4, Tex30,
Intu, Cadm1, Nup62, Il4i1b, Atf5, Zfp433, Lsm6, Gm32687, Esco1, Rpl22l1, Mrpl15, Med16, Tubb4b, Srd5a3, Csnk1d, Acin1, 1700123O20Rik, Qrich1, Lcmt2, Mapda, Sbno1, Tomm20, Atf4, Trim59, Dnajc13,
Suclg2, Cyc1, Adprs, Rbm14, Gm21992, Mrps28, Alg1, Nisch, Spc25, Slc35e2, Sec61a2, Tsc22d1, Cdk12, Mphosph9, Mtrfr, Pcf11, Trmo, Fkbp5, Srp72, Abcb7, Sec16a, Cd164, Ssbp1, Mkrn2, Wsb1,
Rps12, Dtd2, Wbp11, Rabggta, BC049715, Rpl34-ps1, Rpl34, Als2, Hsd17b12, Klf7, Slc29a2, Rad51ap2, Pnpla8, Pcnp, Mrps24, Ndufb8, Ube2v2, Nfat5, Ckb, Ccdc12, Dennd6a, Ptcd2, Mrps27, Eif3b, B3gnt2,
Supv3l1, Sucla2, Rft1, Mat2a, Kctd5, H3f3b, Dele1, Prkaa1, Rpl37a, Elp5, Ctdnep1, Txndc12, Bptf, Ube2v1, Sik3, Pafah1b2, Crlf3, Ulk2, Bex4, Rfwd3, Fignl1, Asxl2, Zfp978, Notch1, Ehmt1,
Avl9, Ccnl2, Usp53, Uba3, Nacc1, Zfp341, Srp68, Prdm2, Pgam5, Ogfod1, Nudt21, Selenof, Rps5, Hs2st1, Sirt1, Tcerg1, Jpt2, Fpgs, Rps26, Eif5, Rplp0, Dip2b, Rbm4b, Mia3, Polr2m,
Raf1, Zswim4, Poli, Rnf19b, Arfgef2, Mettl1, Eef1akmt3, Zswim7, Ttc19, Rbl1, Hsp90ab1, Eif4b, Anapc7, Pmpcb, Kdm5a, Kdsr, Amacr, Rnpc3, Abraxas2, Cox5a, Timm44, Eef1e1, Nasp, Wdr43, Pex7,
Nop53, Qsox2, Mcm6, Eif4g1, Hmox2, Cks2, Hspa9, Pwwp2a, Wiz, Serbp1, Sumo3, Zfp512b, Srsf7, Eif4ebp2, Brpf3, Zkscan1, Ythdf1, Immt, Lin7c, Armc8, Zwilch, Rpl4, Ndufb5, Mrpl47, Pank2,
Sf3b2, Maml1, Swsap1, Mknk2, Wdr36, Champ1, Lman1, Tomt, Lamtor1, Herc2, Zfp655, Rfc5, Pdcd2l, Adipor2, Ccnl1, Tada2a, Rabl6, Dmwd, Tyw5, Maip1, Sdhb, Gnpat, Fsaf1, Rad54b, Smarcc1,
Ppp1r10, Mrps18b, Dnaja1, Ralgapb, Eif2b3, Atp1b3, Arf1, Uba2, Lmtk2, Lima1, Ssr1, Etv5, Relb, Pabpn1, Nfyc, Phf10, H3c13, H2bc18, Thoc1, Zfp106, Rbm17, Eif4e, Tmx3, Qdpr, Klf11,
Sugct, Mplkip, Tmem131, Hspa5, Zfand6, Tax1bp3, Rnf169, Nt5dc3, Emc6, Slc30a9, Ppp1r12b, Pcm1, Sh2b3, Dhx37, Zpbp, Txnl4a, Sod1, Prpf19, Naa12, Mettl25, H3c6, Ccdc59, Luc7l, Hddc2, Rbm38,
Ints12, Gstcd, Mtmr2, Trim28, Rab7, Smn1, Nvl, Lrpprc, Higd1a, Eif3a, Pxmp2, Pole, Hapstr1, E2f1, Cd2ap, Gtf2ird2, Fam168b, Utp4, Tfrc, Psmd12, Derpc, Chtf8, Dnajb12, Malsu1, Sptan1,
Ube2j2, Khdc4, Gga2, Btbd8, Mettl16, Gk5, Taf13, Coro1c, Tsc1, Gtpbp6, Drg1, Snrpf, Kdm4d, Fbxo28, Cwc15, Katna1, Nadk, Ip6k1, Flcn, Hmgxb4, Tm2d1, Kif23, Cdk5rap1, Huwe1, Trit1,
Pcmt1, Mapk6, Lats1, Htatsf1, H2az2, Pip5k1c, Lin9, Ccz1, Nucleolin, Magi3, Sltm, Ipo9, Cyrib, Bsg, Ppp1r8, Fech, Akap10, Mdm4, Cltc, Ubox5, Mcl1, Fastkd5, Eif3f, Csnk1g2, Mms22l,
Hsp90aa1, Mier2, Znfx1, Rpl27a, Nipsnap3b, Bach1, Lrch4, Calr, Zfp770, Rufy1, C330018D20Rik, Napepld, Mettl25b, Isg20l2, Gid8, Dido1, Kif15, 1110059G10Rik, Sil1, Rif1, E2f3, Zranb2, Cnpy2, Rps16, Dnajb9,
Farsa, Ipo7, Ociad1, Eef1a1, Tas1r1, Nol9, Gars1, Sos1, Tsen15, Agps, Rps27a, Odc1, Clhc1, Slc2a1, Amotl2, Cox18, Sfi1, Nt5c2, Marchf8, Sar1a, Rwdd1, Vmp1, Ptrh2, Lap3, Seh1l,
Pak2, Vps52, Rps18, Rnf10, Mtmr3, Jtb, Cct5, Atpsckmt, Spata17, Gpatch2, E2f6, Dctn4, Smarcad1, Rad18, Dhx30, Zfp963, Zfp346, Zfp326, Stxbp4, Kif5b, Cox11, Slc72a1, Tigd5, Eef1d, Slc4a7,
Insig1, Chek1, Tep1, Pofut1, Plagl2, Drc8, Serinc3, Pibf1, Dis3, Dhx36, Selenos, Trappc6b, Nudt3, Nbn, Ccm2, Galnt10, Ddx20, Ddi2, Dedd, Thoc3, Stk17b, Grpel2, Plxna3, Braf, Eif4e2,
Ccdc9, Btg1, Flvcr1, Fem1c, Etaa1, Scaper, Wasf2, Eif1, Zfp24, Rala, Cdt1, Mmadhc, Kmt2b, Crebzf, Upf3a, Gtf2h3, Eif2b1, Marchf7, Vps26a, Ncapg2, Grb2, Tyw3, Slc25a3, Cryz, Spc24,
Epc2, Cfl2, Tnrc6a, Rae1, Med26, Hnrnpc, Ercc6, D030056L22Rik, Pim1, F2r, Cenpb, Bola3, Phkb, Itfg1, Cct8, Nubpl, Fnbp1, Fasn, Cdk5rap2, Bcas2, Casc3, Hdhd2, Ctnna1, AW549877, Utp20,
Rhbdd3, Ewsr1, Zfp105, Tbrg4, Rpl13a, Adnp2, Tasor, Dcp1b, Vdac2, Rps4x, Ino80, Rnf24, Gorasp2, Saysd1, Galc, Sesn2, Ccnyl1, Slc25a26, Slc16a1, Pikfyve, Idh1, Cep350, Asph, Hnrnpl, Prrc2b,
Acadm, Eif4g3, Csnk1a1, Tomm70a, Srsf11, Sf3b1, Hmgn1, Uspl1, Rmi2, Mgat4a, Rps28, Pgap2, Nup98, Ndufa7, Msh2, Mapk1, Pank4, Gmnn, Ppp2cb, Ube2d2a, Slc35e1, Bzw1, Rbm34, Gpatch3, Mthfs,
Dbr1, Cabyr, Hspa4, Tollip, 5031439G07Rik, Rbm39, Ran, Ubn2, Dmxl1, Cox10, Mpdu1, Ube2z, Tgoln2, Tgoln1, Mtdh, Nelfa, Arhgap35, Taf4b, BC005537, Nsf, Ikzf5, Acadsb, Cnnm2, Rnf115, Polr3c
